PD233821
Homo sapiens, Probes & Drugs

Targets (5):
- ALDH1A1 (aldehyde dehydrogenase 1 family member A1): biochemical pActivity 4.6
- GAA (alpha glucosidase): biochemical pActivity 6.05
- KDM4E (lysine demethylase 4E): biochemical pActivity 4.4
- NPC1 (NPC intracellular cholesterol transporter 1): biochemical pActivity 5.45
- RORC (RAR related orphan receptor C): biochemical pActivity 5.25
